GOBP_POSITIVE_REGULATION_OF_LYSOSOME_ORGANIZATION
Mus musculus, MSigDB 2026.2.Mm, GO biological process

positive regulation of lysosome organization

Exact source: GO:1905673

Members (8):
- Gabarap (gamma-aminobutyric acid receptor associated protein)
- Grn (granulin)
- Igtp (interferon gamma induced GTPase)
- Irgm1 (immunity-related GTPase family M member 1)
- Irgm2 (immunity-related GTPase family M member 2)
- Mcoln1 (mucolipin 1)
- Ppp3cb (protein phosphatase 3, catalytic subunit, beta isoform)
- Sting1 (stimulator of interferon response cGAMP interactor 1)
